Organism: Homo sapiens
Source: singleCellBase
Tissue: Liver

Markers, PMID 29315726 (1):
- CD24 (CD24 molecule)

Cell type: CD24 huh7, Liver
Papers: Single-cell analysis reveals cancer stem cell heterogeneity in hepatocellular carcinoma
